Npas2
Mus musculus (genes given as human orthologs), Harmonizome dataset JASPAR Predicted Mouse Transcription Factor Targets 2025

neuronal PAS domain protein 2. The protein encoded by this gene is a member of the basic helix-loop-helix (bHLH)-PAS family of transcription factors. A similar mouse protein may play a regulatory role in the acquisition of specific types of memory. It also may function as a part of a molecular clock operative in the mammalian forebrain. [provided by RefSeq, Jul 2008] (NCBI Entrez Gene Database, 4862)

Link: https://ncbi.nlm.nih.gov/gene/18143
Set type: transcription factor
Association: target gene-transcription factor associations predicted using known transcription factor binding site motifs
Measurement: association by computational motif search

Genes (1300):
SYCP3 VN1R5 DEFA6 ZNF34 KRTAP4-5 PRAMEF7 RNASE3 LOC107987479 ZNF429 CWC22 OR4C15 OR2AG2 CD300LF OR5B3 PRL SPOP OR8K3 KLK1 SPIN2B H2AL3 FAM9B BEX4 S100A9 TSC22D4 OR5P2
OR5AN1 SSX4B ZNF845 ALYREF SELENBP1 CCDC116 LAMP1 CHRM4 CSTA KRTAP10-11 ACOT1 APOL3 SFTPC SERPINA3 PRSS2 ZNF724 DNAJC5 RCVRN TAC4 DDX59-AS1 H2BC13 TMT1A SECTM1 NLRP4 CD300C
HLA-DMB OAS1 CLEC6A RAB18 INO80 PRDX5 HOOK2 OSGEP ARHGAP12 ILF3 PIGK TFDP1 AOC1 TMEM268 TRMT9B MUSK BAG2 TBKBP1 DVL2 DNPEP CDK8 UBIAD1 TMEM80 DEAF1 ZNF582
FFAR2 SPAM1 SLFN12L OR8G5 LRIG3 PRELID3A CPLX3 C1QTNF2 NXF2 APEX1 SLC25A10 SERPINB9 CXCL3 PTBP1 PRMT3 FOXRED2 CCDC125 MFSD1 AK2 ZMYM6 MCRIP2 BCL2A1 ZNF780A IL16 MPP2
UBXN10 ASIC1 GSTM1 FRK ADGRB2 SLC7A1 TXN2 FUNDC2 SEMG2 SCO2 CTAG1B ODAD4 REG1B NUBP2 CCDC73 SLC16A12 TLR1 HELT PPP1R2B CLDN34 SLC25A2 OR2T5 OR8D1 KCNN4 TMEM120B
AGPAT5 IMPDH2 HEXD EFNA1 SLCO1B1 TUBB SGPP2 DDX18 SMIM22 ZNF747 CWC27 GBX2 ACAA1 REP15 POLR2J3 OR4D2 OR10A3 INSIG2 KLRC1 CLCNKA SPATA31A1 KNG1 RAB7B ITGB7 CHRM1
MRGPRX1 NXPE4 MAGEB6 CATSPER4 PRKG2 FAM110A PCDHA4 ALDH3B2 OR52E6 TOB1 TRIM55 MMP1 CYP3A5 TTR B3GNT5 DPM2 LMNB2 SYT13 NLRP14 PLCB3 FABP1 CES2 BEST3 PRMT1 GTF2IRD2B
DHODH JPT2 NNT KISS1 FAM32A JPH1 ADORA3 TMIGD3 HSPD1 HSPE1 GNL1 ZNRD2 NDUFB11 CHCHD4 FEM1C FLACC1 SMIM38 PPARGC1B KLF15 CCDC9 DYRK1B TAF4B GOLT1A SYCP1 RNF212
CDK6 GAS2 FANCF MAPKAPK3 LY6S MDN1 SACK1F RCBTB1 RRAGB SPATA16 SOCS5 CMTM8 CDK4 LRIG1 MCPH1 CTHRC1 AP5Z1 AHR HSD17B3 ENTPD4 KCNQ5 ASGR2 OR2Y1 OR10AD1 SLC20A1
PRDM15 GNS EN2 DLG1 PTPRS AMZ1 OXTR COASY TSTD1 KRTAP4-3 CERS6 CHD1L NFKB2 RAET1E SHMT1 G6PC3 UBAP2L RRAGD LDHD PCSK9 PDIA5 ITGB2 C4A OTOP1 PAICS
TMEM97 PPP1R1B SNRPA TENM3 TEF HHIPL1 RBM15B PCNX4 SYCP2 THG1L PPY ALDH1A1 SYCN UPRT NRG4 TMEM266 MAP3K20 TRMO DHX40 DUSP2 DEGS1 MRM1 UBFD1 EARS2 TNFAIP3
PTS G6PC1 TEKTIP1 VAMP2 HTRA2 MSL2 USP15 DNLZ HAVCR1 TNFRSF8 MTDH STON2 UBA1 NME1 PLIN3 LRFN2 LY6G6F AMDHD2 ADTRP RAD9A GADD45G ANP32B GID4 MYOM3 ZMYND8
ZNF233 UBE2Q1 SAR1A GALR3 KCNK18 SENP2 PVR FAM237B NIPAL2 ACSBG2 GALNT18 OBP2B METTL3 MLYCD REV1 WEE1 LRFN4 LACTB2 CERKL NEUROD1 CYP4F8 SLAMF9 KCNH4 LMBR1 NPW
KRTCAP2 LRIF1 KICS2 CKM CERS3 TDG TASP1 KRTAP13-3 ZNF526 NAT8 DLX2 EVA1C SLC25A41 GSDMC MED18 JMJD8 DDX56 MEIKIN CBR3 OR7A17 GPNMB PROZ PCDHB3 PLA2G4A RNF138
KMO LMAN1 SYT5 DDO INSIG1 KCNJ12 NFE2L3 ALDH1L2 CDH15 LYZL2 BHLHA15 NUDT11 IGSF9B BPIFA1 PFKM LMTK3 NLRP9 GPR180 HSPA1B PGAM5 ARAP1 GNA14 MAL2 ELOF1 ARMCX1
TBC1D13 ADSL NEURL2 C1QA GSDMA RGS14 GNPNAT1 FKTN AK7 LRMDA HPGDS TMEM213 ATP9B C2CD4C VAC14 TAF6L RALGAPA2 PNO1 SLCO6A1 SHANK2 MRM2 ZDHHC6 OR10H2 FSBP ANXA6
SGMS2 CHGA COL15A1 MSANTD5 PABPN1 EPS8L3 NPPC RNF26 GNPDA1 STK4 TAS2R14 SH3BGRL IGFN1 OR10Q1 TPST1 GRXCR1 PARD3 OR56B2 MYCL OR4A16 IRF7 PTGDR2 LIX1 TSPAN1 SLCO1A2
KANSL1 MAGT1 DSG1 LZTS1 RBMS2 NKAPD1 MYO1H DPP10 TAS2R10 EDF1 GSTP1 ARHGAP39 CYCS DSC3 TNK1 CLDN10 TRIM22 SLC6A20 LAD1 H2BC4 OR9I1 PTPRH COMT VWA5A TMCO4
UGT1A7 IL20 CXADR TPGS1 SERPINB3 EDN3 RBBP8 MMP12 FABP12 GPHB5 PPP5C OR5T3 HSD3B1 ASDURF SOX8 GEMIN7 CD163L1 GPD1 CECR2 NOP2 HDGF SLC7A5 SEPTIN9 PRR3 OXCT2
TNPO2 ZNF510 NTRK2 TGFB2 COPS7A KCNG1 NAT10 SPPL3 HDAC2 HBQ1 GAREM2 IRAK4 PUS7L DYNLT2 FZD9 PNLDC1 TRIM2 CATSPER3 PIWIL2 STMN1 KIAA0513 CC2D1B LOC102724560 VWA5B2 KBTBD11
DDAH1 WDR88 TAF5L CD244 B3GNT2 FAM184B PLP2 SAE1 PRDM4 SLC25A15 CAMKK2 HNRNPC VSIG2 NKX1-2 TDRD1 SERPINA6 TLE6 FASN NUBPL RANGRF UBE2B PRSS41 ADCY8 ZDHHC23 NME4
ASPSCR1 DMAC2 ACOD1 SMYD2 CCNE2 PCDHB5 CHEK1 CRLS1 SMIM24 MTX3 CIART FARS2 LYRM4 TSEN54 COMTD1 MGLL PDPK1 WDR31 CCND2 PHC2 RPF2 ACKR5 TMEM214 EPN1 GPRIN1
DUSP9 GGA2 GAA STK40 NAPSA ZSCAN18 LPAR2 SLC51A UBALD1 TSKU CTBP2 CNDP2 MOGAT2 NAA50 ATP6V1A THUMPD2 SNX8 ABHD16B ACHE GPX6 SMIM40 CUTA PYROXD1 TANC2 EPB41L2
TRAPPC5 MEX3D FAM178B TMEM43 TIMM44 FKBP8 TAF1C CATSPERE TDRD9 FGD3 RPL35 CNKSR3 GLYR1 UBN1 ACTN2 ADAT3 SRMS ANKFY1 RSPH3 NDUFA5 ASB15 SLC6A15 TAF8 ADAM11 RPL14
SMLR1 FAM217B PROK2 GEMIN4 PLCL2 TMEM125 BTBD9 NUP50 SCX APOD MPST CRTC1 HSPBAP1 GET3 DRC3 NOC3L AATF CEP295 ABCB1 RGS3 CNTD1 PBXIP1 COA3 AKAP10 NATD1
ITGB6 RASAL1 TRMT2A RANBP1 MTHFR KLK6 PPM1H UTS2 ADAD2 CFAP20 PARP16 ABCA13 METAP1D MAOA ANKFN1 TMEM204 NPPA CCDC117 MTNR1A THBS3 TCEAL6 MPP3 MBTD1 UTP18 DPH3
OXNAD1 PSMG3 DPP7 MTHFD2L COA4 OPLAH SIN3B GPR18 CNOT6 ERCC5 SFTPB CCT7 PRADC1 VPS26A HSPG2 GNPAT LDAH ADAP1 SERPINE1 TCOF1 PROC EID1 SLC61A1 OGFOD3 DHDH
CTSA ABCB4 ELAVL2 SERPINB1 SS18L1 WNT9A CLCN7 ATG3 MAPRE1 SIRAL1 USP28 DCT SP2 ATG4D FAM168B RNF166 CTU2 IL13RA1 KLHL30 SVBP STC2 IL27RA NCAPG DEFB132 CDCP1
TIMM10 TRPM7 DCPS MNS1 STAP2 DNAAF6 KLHDC8A HMOX1 HEPACAM2 CIITA VPS50 EIF5AL1 SPNS1 SPSB3 KPTN ITPR3 SLC39A9 GNAI1 PSME3 SLC36A1 TPP2 SLC25A32 DCAF13 CDK18 UQCRQ
GDF9 SULT2B1 CACUL1 PPP1R3B LMX1A GALNT9 HPDL LZTFL1 TMEM270 IQCF5 GTF2H1 HPS5 ZFR2 RIC8A FGF6 SCN2B BET1L GSKIP SCN3B HMGXB4 TREML1 ANXA7 PDCD2L RING1 ZNF444
FOXP3 CDK20 ERCC8 GJD3 SEH1L ARHGAP45 MYO19 CST7 PIGW GSPT1 MTRR FASTKD3 WWOX CPVL TEKT1 TYROBP CNNM1 SUMO2 CRYBA4 CCDC179 SHMT2 PRDM2 ERLIN1 CA6 SYCE1L
NUP188 DOLK OR4X2 PSMB10 HPCAL4 HPS3 MYH7B ZNF713 DYNLT2B CD164 BAX FBLL1 LAP3 LRP5 CSPG5 GPATCH1 CYP4V2 GTF2H2C LINGO3 TMED2 FAM240A PHB1 SLC24A1 CD19 CST3
JOSD2 ABCC10 ASB17 ZC3H11C NEURL1 TM2D3 TMEM98 HOOK3 DHRS7C NCKAP5 ETF1 TCL1A BDH1 CD177 WDR20 PAPOLA TRIM46 COX4I2 CTSD CHAC1 TOM1L2 B3GNT9 SLTM LAMA5 ARC
RAB24 MRPL37 CGN CGAS CREB1 CMTM1 DTX4 COMMD3-BMI1 KDM4B NPVF VPS26C GRID2IP FOXL2 SRPX2 F8 SEC14L1 PLIN5 RSU1 FBLN1 AGO2 AADACL4 MAP7D2 SLAMF8 ADCY1 DCTPP1
SEC63 NRP2 TIPE1 CAPNS2 CLDN4 FAM163B RDH16 VPS33A PTGES2 SERPINB6 ALG9 EPCAM BEX3 GDF15 SLC17A9 SRBD1 HOMER2 ITGB3 PGAP1 NOTO MRPS24 KCNA10 CLEC4C OR14C36 SMCO3
CNRIP1 C2CD2 ZBTB21 FLCN VDAC1 NDEL1 RGS7 CRB1 SCP2D1 MPP7 ARMC9 SUPT16H MOBP UGT1A6 APOC4 ADGRF3 SPATA17 JMJD4 TARBP1 MCRIP1 CYB5R1 SCARA5 ALOXE3 CSTB DDX20
VWA2 PCMTD2 PGRMC2 TYW5 SLC26A2 MSMB GPKOW SV2B PPP1R3G PPP4R4 KIAA0319 GLCCI1 CDC34 SCML2 IFNE BMP3 RHOXF1 SMIM44 ZBTB1 NOX3 CENPT PEX39 PDK2 HCN1 MICU1
GIGYF2 RASSF1 SPOCD1 MYL10 GRAMD4 STARD13 DYRK2 DUSP12 UBL4A AQP11 CCL20 OR3A1 OR4B1 DEFB118 DTD2 TAS2R46 DENR IL17D H2BC5 DYNLT5 PKN1 INPP5J ARHGEF18 SLC12A5 FBXO41
RSAD1 FN3K CD151 NIPAL1 SPATA32 DEFB121 MRPL30 PHETA1 OR5BS1 TNFRSF12A PELO CENPL FOLR2 SLFN11 TRIM68 PKHD1 ZNF445 MIPEP DARS2 PLTP TAF7L CLSTN1 GALNTL6 FASTKD1 ZSCAN10
HENMT1 PIWIL1 C1QB SYF2 LY9 MAP4K2 ZNF263 MCC OLFM1 BBS5 FCGR2C SIM2 RPL11 PANK1 SLC12A4 SMG7 CEACAM21 OR11H4 SH3PXD2B CUL7 RCAN1 GCAT GJB4 RPL15 RGS6
PLBD1 STMP1 TGM2 PTCHD4 TRAPPC6A ABRACL BLOC1S3 RPL10L HSD17B2 LEMD1 PTOV1 TRHDE TSPAN5 URAD SULF2 MYOZ3 SP9 CST9L FGF22 HECA ATP13A2 MNAT1 SH3BP5 MT3 DYNC2I1
MSH2 CREB5 CEP97 SHISA2 ARMC3 MEOX1 ITM2C MMACHC KIF19 TRAF6 CHD6 CCDC39 KAT8 OR1N1 THOC5 CNNM3 SGF29 MEIOC PITPNB CFAP97D1 RANBP2 CTXN2 IRGM AMFR CA12
PCDHB4 MNDA ZNF627 PIEZO2 PCDHB14 C1QTNF5 PLPP6 LOC112694756 UQCC4 EFCAB12 PRKCSH ODAD3 RASSF4 ITGB4 HMCES S100Z FYCO1 ACOX3 SNTN TTLL3 PHKG1 GBP5 BNIP5 CIMIP7 WDR47
GPR83 FOXF1 PTP4A1 ANTXR1 SIGIRR PAPSS2 IL17B EDEM2 CCN3 AFF3 EPX PTPN1 CLEC2D RPL3L CACNA1F SLC6A2 RAB37 ANO1 HRNR INSC KHK TOPORS NCEH1 NUTF2 WNT10A
CXCR4 KLHL23 CXCL17 LAMA2 TUBGCP2 BMERB1 SULT2A1 MUC20 FBXW2 MFAP1 SIX1 IL12RB2 ICE2 OR2L8 CELA2A ABO MAGIX DNTT GNB2 TRIM71 ERG KLHDC9 RND1 ZNF367 CCNO
DNAH7 ZNF395 TMC2 SELENOM OR5W2 FAM181A PERP ENO1 PDGFC TRAPPC9 XRRA1 DBN1 CPSF2 WASF3 PLXNB1 CD163 ADCK5 HDHD3 SERPINA1 RFLNA RNASEL KEAP1 PXDC1 CES1 ALKBH3
RNF19A SPDEF MLLT11 PMP22 CYP27A1 EMD DUOX1 DGCR2 TSSK2 CNN1 GJB2 PPFIA2 MRPL34 AHCTF1 MXI1 BAIAP2 OR4D10 BAG3 RNASE9 TCF7L2 CYB5B PROP1 OR4D6 SMIM17 DMAP1
TRAF3 ESX1 OR8A1 FMNL2 PPM1A SYT9 SHANK1 CCDC171 GFM1 HNRNPF STXBP5L RORA EIF3J LANCL3 XPO5 TPH2 CYP4F12 SCNN1G CRMP1 CD47 LRIT1 METAP2 SCEL E2F4 RADIL
LARS2 BARX2 GAL3ST3 POT1 PFDN6 NDE1 PEX11A TMEM86A ATP8B1 KCNMB3 BHLHE23 SIX5 IFT27 WDR93 GPR37 NECTIN2 MARF1 OLA1 HS3ST6 MGAM2 DNAL4 TMEM117 PITRM1 ACOT9 KRTAP24-1
DPEP1 CYB561 TNFRSF18 OR4F6 OR7D4 VN1R4 LLPH SLCO2B1 THAP1 TPSB2 RNASE12 ERICH5 NUP85 OR14A2 NKD1 ZNF341 RTCB PP2D1 LMNTD2 STMN4 SIRPB1 TRIM5 SEC16A SPAG9 MTCL1
ELK4 PIH1D2 MPG RARS1 CRTAM CAPSL AMER2 SLC22A5 PRPF18 RNF11 CNTN3 OR4C11 SCRN2 MPP4 TEX13D PEX11G AQP12B CDCA8 ATP6V1E2 HAMP ERAL1 ADAM22 IL23A SLC44A3 NAA60
TMEM91 C5 CAVIN4 BPIFA3 ZSCAN26 GUCY2F ECHDC3 TXNRD2 GBP4 ADAMDEC1 OR2W1 GALP CNGB3 CASC3 IL2 GPR146 MKS1 HRC SGK1 NUDT16L1 RETNLB ERLN FBN1 MGMT SNAI2
